Organism: Homo sapiens
Source: Enrichr library PFOCR Pathways 2023
Set type: genes read from a pathway figure of a published paper
Resource: https://pfocr.wikipathways.org/

Genes (9):
- ARRB1 (arrestin beta 1)
- IL6 (interleukin 6)
- LDHA (lactate dehydrogenase A)
- MDM2 (MDM2 proto-oncogene)
- MMP2 (matrix metallopeptidase 2)
- MMP9 (matrix metallopeptidase 9)
- MYC (MYC proto-oncogene, bHLH transcription factor)
- STAT3 (signal transducer and activator of transcription 3)
- USP28 (ubiquitin specific peptidase 28)

Gene list: PMC7466429 F2
Study: PMC7466429
